amyloid-beta clearance by transcytosis (GO:0150093)
Homo sapiens, miEAA, GO Annotations indirect mature

microRNAs (198):
hsa-let-7e-5p, hsa-miR-1-3p, hsa-miR-101-3p, hsa-miR-106a-5p, hsa-miR-106b-5p, hsa-miR-1184, hsa-miR-1205, hsa-miR-1228-3p, hsa-miR-1236-3p, hsa-miR-1237-5p, hsa-miR-124-3p, hsa-miR-1286, hsa-miR-130a-3p, hsa-miR-130b-3p, hsa-miR-132-5p, hsa-miR-1321, hsa-miR-1343-5p, hsa-miR-138-2-3p, hsa-miR-139-3p, hsa-miR-140-3p, hsa-miR-142-5p, hsa-miR-149-3p, hsa-miR-155-5p, hsa-miR-16-5p, hsa-miR-17-3p,
hsa-miR-17-5p, hsa-miR-186-5p, hsa-miR-18a-5p, hsa-miR-1908-5p, hsa-miR-1913, hsa-miR-195-3p, hsa-miR-197-3p, hsa-miR-199a-5p, hsa-miR-205-5p, hsa-miR-20a-5p, hsa-miR-20b-5p, hsa-miR-216b-3p, hsa-miR-217-5p, hsa-miR-25-5p, hsa-miR-26b-5p, hsa-miR-30a-5p, hsa-miR-30b-5p, hsa-miR-30c-5p, hsa-miR-30d-5p, hsa-miR-30e-5p, hsa-miR-3121-3p, hsa-miR-3150a-3p, hsa-miR-3158-5p, hsa-miR-3163, hsa-miR-3174,
hsa-miR-3175, hsa-miR-3178, hsa-miR-3180, hsa-miR-3180-3p, hsa-miR-3180-5p, hsa-miR-3187-3p, hsa-miR-3191-3p, hsa-miR-3196, hsa-miR-320a-3p, hsa-miR-324-3p, hsa-miR-335-5p, hsa-miR-338-5p, hsa-miR-33a-5p, hsa-miR-342-3p, hsa-miR-3609, hsa-miR-3613-3p, hsa-miR-3659, hsa-miR-3663-5p, hsa-miR-3691-3p, hsa-miR-371a-5p, hsa-miR-371b-5p, hsa-miR-372-5p, hsa-miR-373-5p, hsa-miR-376a-5p, hsa-miR-377-3p,
hsa-miR-378a-5p, hsa-miR-381-3p, hsa-miR-382-5p, hsa-miR-383-3p, hsa-miR-3940-3p, hsa-miR-4270, hsa-miR-4293, hsa-miR-4325, hsa-miR-4326, hsa-miR-4418, hsa-miR-4435, hsa-miR-4441, hsa-miR-4454, hsa-miR-4485-5p, hsa-miR-4488, hsa-miR-451a, hsa-miR-4524a-3p, hsa-miR-455-3p, hsa-miR-4658, hsa-miR-4668-3p, hsa-miR-4697-5p, hsa-miR-4701-5p, hsa-miR-4713-5p, hsa-miR-4716-3p, hsa-miR-4716-5p,
hsa-miR-4722-5p, hsa-miR-4728-5p, hsa-miR-4739, hsa-miR-4755-3p, hsa-miR-4756-5p, hsa-miR-4760-3p, hsa-miR-4763-5p, hsa-miR-4767, hsa-miR-4779, hsa-miR-4781-3p, hsa-miR-4796-3p, hsa-miR-484, hsa-miR-485-3p, hsa-miR-487a-3p, hsa-miR-5007-3p, hsa-miR-503-5p, hsa-miR-509-3-5p, hsa-miR-509-5p, hsa-miR-510-3p, hsa-miR-5186, hsa-miR-519a-3p, hsa-miR-519b-3p, hsa-miR-519c-3p, hsa-miR-519d-3p, hsa-miR-520a-5p,
hsa-miR-525-5p, hsa-miR-526b-3p, hsa-miR-539-3p, hsa-miR-543, hsa-miR-544a, hsa-miR-545-3p, hsa-miR-548ah-5p, hsa-miR-548s, hsa-miR-5590-3p, hsa-miR-574-3p, hsa-miR-574-5p, hsa-miR-588, hsa-miR-6072, hsa-miR-6131, hsa-miR-615-3p, hsa-miR-615-5p, hsa-miR-616-5p, hsa-miR-629-3p, hsa-miR-649, hsa-miR-6499-3p, hsa-miR-6501-3p, hsa-miR-6516-5p, hsa-miR-658, hsa-miR-663a, hsa-miR-6721-5p,
hsa-miR-6731-5p, hsa-miR-6754-5p, hsa-miR-6758-3p, hsa-miR-6763-5p, hsa-miR-6767-3p, hsa-miR-6780a-3p, hsa-miR-6785-5p, hsa-miR-6787-5p, hsa-miR-6790-3p, hsa-miR-6790-5p, hsa-miR-6794-5p, hsa-miR-6795-5p, hsa-miR-6807-3p, hsa-miR-6807-5p, hsa-miR-6815-3p, hsa-miR-6816-5p, hsa-miR-6821-3p, hsa-miR-6821-5p, hsa-miR-6825-5p, hsa-miR-6843-3p, hsa-miR-6847-5p, hsa-miR-6848-3p, hsa-miR-6867-3p, hsa-miR-6877-5p, hsa-miR-6881-3p,
hsa-miR-6883-5p, hsa-miR-6887-5p, hsa-miR-6891-3p, hsa-miR-7111-3p, hsa-miR-7153-3p, hsa-miR-7154-3p, hsa-miR-7156-3p, hsa-miR-767-5p, hsa-miR-7703, hsa-miR-7845-5p, hsa-miR-7977, hsa-miR-8085, hsa-miR-873-5p, hsa-miR-877-3p, hsa-miR-889-3p, hsa-miR-9-5p, hsa-miR-92a-3p, hsa-miR-92b-5p, hsa-miR-93-5p, hsa-miR-939-5p, hsa-miR-95-5p, hsa-miR-98-5p, hsa-miR-99a-3p
